Organism: Homo sapiens
Source: DisGeNET, all sources
Class: Disease or Syndrome

Score 0.3 or more (10):
TTR, ACHE, APOE, APP, GSN, PSEN1, HMOX1, APOC3, APOC2, ZDHHC13

Score 0.1 to 0.3 (32):
- TNFRSF1A (TNF receptor superfamily member 1A)
- CCND1 (cyclin D1)
- POLA1 (DNA polymerase alpha 1, catalytic subunit)
- AGER (advanced glycosylation end-product specific receptor)
- APCS (amyloid P component, serum)
- APOA1 (apolipoprotein A1)
- B2M (beta-2-microglobulin)
- BCHE (butyrylcholinesterase)
- BDNF (brain derived neurotrophic factor)
- CASP3 (caspase 3)
- CSF2 (colony stimulating factor 2)
- CST3 (cystatin C)
- GFAP (glial fibrillary acidic protein)
- IAPP (islet amyloid polypeptide)
- IDE (insulin degrading enzyme)
- IL1B (interleukin 1 beta)
- IL6 (interleukin 6)
- LAMC2 (laminin subunit gamma 2)
- LIG4 (DNA ligase 4)
- LYZ (lysozyme)
- MAPT (microtubule associated protein tau)
- MEFV (MEFV innate immunity regulator, pyrin)
- MME (membrane metalloendopeptidase)
- PRNP (prion protein (Kanno blood group))
- SAA1 (serum amyloid A1)
- SAA2 (serum amyloid A2)
- SNCA (synuclein alpha)
- TNF (tumor necrosis factor)
- OSMR (oncostatin M receptor)
- BACE1 (beta-secretase 1)
- TREM2 (triggering receptor expressed on myeloid cells 2)
- NLRP3 (NLR family pyrin domain containing 3)

Score below 0.1, mostly text-mined (652):
CLU, NEFL, TGFBI, ADAM10, DPYD, IL1A, SUCLA2, APOA2, IL4, NFE2L2, NGF, BIN1, BCL2, MMP9, NRGN, ABCB1, PPARG, TLR4, BECN1, TARDBP, LPAL2, TSPO, CHI3L1, CTSD, LECT2,
LRP1, RELN, PSEN2, MOK, S100A9, TGFB1, TYROBP, ABCA7, SIRT1, DCLRE1B, ALOX5, AQP4, CAT, CDK5, CHRNA4, CRP, CTSB, DLG4, FGA, GSK3B, GTF2H1, HP, IGF1, LEP, PIK3CA,
PIK3CB, PIK3CD, PIK3CG, PLG, MAPK3, S100B, SOD1, SOD2, SORL1, SYP, VEGFA, SQSTM1, ITM2B, ABCB6, KHDRBS1, SMUG1, NUP62, DCTN4, MCIDAS, SERPINA3, PARP1, ALB, STS, CD36, CD40,
CNR2, CD55, ACE, EGR1, GABPA, HTT, IL10, LPA, SH2D1A, MAP3K5, MAPK8, PTPRC, ROS1, RXRA, SDC1, TLR2, VSNL1, TSHZ1, CYP46A1, PLD3, PYCARD, PINK1, LINC01672, A2M, ACTB,
APLP2, APRT, ARG1, BAX, C4BPA, DDR1, CALCA, CD38, CD40LG, CHAT, CHRM3, CR1, CRYAB, CYLD, DDIT3, DECR1, DPYSL2, DRD1, DYRK1A, ECE1, EDN1, EPO, FAP, FCGRT, FYN,
GCG, GDNF, GH1, GRM5, HCRT, HLA-DRB1, IL1RN, IL13, IL17A, INSR, LBP, LDLR, MAP2, MFAP1, MMP2, RNR2, NCAM1, NFIA, NFIB, NFIC, NFIX, P2RX7, PDB1, PPARA, MAPK1,
HTRA1, PTGS2, RBP4, TRPC6, TXN, TYRP1, UCHL1, DYSF, PDE5A, HDAC3, ADIPOQ, ABCG1, PPARGC1A, DKK1, SYNM, NCSTN, QPCT, UBQLN1, NGB, IGAN1, TNMD, ESCO1, LRRK2, MIR200A, MFT2,
ABCA1, ABCA4, ACAT1, ACAN, AGT, AGTR1, AIF1, AKT1, ALOX12, ALOX15, ANXA1, ANXA5, APAF1, APBB2, BIRC3, APLP1, APOA4, FAS, ABCC6, ARSA, SERPINC1, ATF4, AVP, TNFRSF17, BCR,
BGN, BRCA2, BSG, C1QBP, C1QA, C1QB, C1QC, C3, C4BPB, CACNA1C, CAMK4, CAMK2G, CASP1, CASR, CAV1, RUNX1T1, CD14, CD19, CD33, CD68, CD74, CDR1, CEBPA, CETN1, AKR1C4,
CHIT1, CLCN3, COL11A2, CPB2, CRH, CRHR1, CRK, CRMP1, MAPK14, CSE1L, CSF3, CTNND1, CYBB, DCN, DCX, DES, DLG2, DLX4, DNM1, DNMT1, DNMT3A, DPEP1, DPP4, DUSP6, E2F1,
EHHADH, SERPINB1, ELN, EPHA1, EPHA3, EPHB2, EREG, ESR1, ESR2, F3, F10, FANCD2, FAT1, EFEMP1, FCN2, FGF2, FOXO1, FN1, FPR1, MTOR, NR5A1, GAST, FUS, G6PD, GALNS,
GAPDH, GAS6, GATA6, GC, GCHFR, GDF2, GEM, GNA12, GPX1, GRIA1, GRN, GRIN1, GRIN2B, GRM2, GRM3, CXCL2, GSK3A, HDAC2, HFE, NRG1, HLA-DMA, HMBS, HMGB1, NR4A1, FOXA2,
HSD11B1, HSF1, HSPA4, HSPA9, HSP90AA1, HSPD1, HSPG2, HTR1B, HTR2A, ID2, IFNB1, IFNG, IL2, CXCL8, CXCR2, IL12A, IL18, ING1, CXCL10, INS, PDX1, IRS1, ITGAM, ITIH4, KIR3DL1,
KNG1, KLC1, KRAS, LAIR1, LCN2, LIMK1, LMNB1, LNPEP, LTB, TACSTD2, MAG, MAOA, MATN1, MAZ, MBL2, MBP, CHST6, DNAJB9, MFGE8, AFF1, MMP3, MNAT1, MPV17, MPZ, ABCC1,
MT3, MT-CO1, MYOC, NAGLU, NCF2, NEFH, NFKB1, NOS3, NOTCH1, NPY, NPC1, NPPA, NPTX1, SLC11A2, YBX1, NTRK2, OCA2, P2RX4, P2RY2, PAEP, SERPINE1, REG3A, PAWR, SERPINF1, SLC25A3,
SERPINB6, SERPINB9, PIN1, PITX3, PLA2G4A, PLK1, PMP22, POLB, POR, PPARD, PPID, PTPA, PPP3R1, PPY, PRKCA, PRKCB, MAP2K1, MAP2K6, PTGS1, PTX3, PVALB, RARB, RET, RHD, RPL29,
S100A1, SORT1, S100A6, S100A8, SAA4, MAPK12, ATXN7, SCD, SCT, CCL5, CXCL12, SELPLG, SEMG1, SRSF2, SGCG, SH3GL2, PMEL, SLC1A3, SLC5A5, SLC6A3, SMN1, SMN2, SNCG, SOAT1, SPP1,
SPRR2A, TRIM21, SST, ST13, STK11, VAMP1, SYN1, SYT1, TAT, PRDX2, TGFBR2, TIMP1, TLR5, CLDN5, TP53, TRAF6, HSP90B2P, TYRO3, NR1H2, UTRN, VCAM1, VDR, VIP, VTN, VWF,
WNT1, XBP1, XK, LRP8, NPHS2, PLA2G7, TFEB, AIMP2, PSCA, FXR1, BAS, PICALM, AXIN1, ULK1, CST7, AGPS, DEGS1, DENR, UNC5C, EIF3A, URI1, RIPK1, CRADD, RAB11A, CDK5R1,
ARHGEF7, MSC, CD163, GRAP2, GDF15, BCAR1, MAD2L1BP, CARTPT, HDAC9, CLSTN3, PCLAF, TOMM20, KEAP1, ZEB2, MAGI2, SNAP91, SV2A, WDR1, DGCR2, HDAC5, PDCD6IP, BCL2L11, TOM1, SH2D3C, DNM1L,
NR1H3, PPIF, OPTN, ABI2, CALCOCO2, LILRB2, RTN3, PRMT5, OLFM1, GPNMB, CIB1, KAT5, ATG7, AHSA1, TXNIP, CLDN16, EDAR, STIP1, FERMT2, SDS, RIPK3, TPPP, WDHD1, KLK8, HPS5,
NLRP1, NLGN1, ATF6, SHANK2, RAB21, KIF1B, TBC1D9, ARL6IP1, ARC, CRTC1, SIRT3, DDAH1, DAPK2, TPSG1, PRDX5, BACE2, RNF19A, SH2B1, CHMP2B, POLDIP2, HSPB8, VPS4A, HTRA2, IGHV3OR16-7, IGHV3-69-1,
IGKV3D-15, IGKV1D-8, IGKV3-20, IGKV2-29, TMEM176B, FLVCR1, SNX8, EEF2K, SNX12, DUOX2, MBL3P, F11R, ASCC1, PRLH, GAL, ADIPOR1, APH1A, RMDN1, SDF4, HSPA14, DCDC2, GDE1, DUOX1, GSAP, TLR9,
TREM1, QPCTL, ODAM, SLC25A38, RMDN3, RCBTB1, SYBU, USE1, DEFB103B, CTNNBL1, SLC17A7, CENPK, ABCG4, HHIP, CLEC7A, UBE2Z, CARD14, MMEL1, PAGR1, EHMT1, SLC8B1, MAP1LC3B, PHF6, COL25A1, MFSD2A,
NAV3, CHRFAM7A, BMF, NLRP12, BMS1P20, PRRT2, CDCA5, DBA2, UCN3, CD109, ACTRT1, TRIM69, TMC4, TICAM1, RMDN2, DAB2IP, SLC2A12, FSIP1, UBR1, ANO5, STOX1, PCSK9, GCSAM, GOLGA6A, OSTN,
LRRTM3, SUMO4, LOC390714, MIR107, MIR132, MIR137, MIR15B, MIR181C, MIR29A, MIR29B1, MIR29C, DEFB103A, DNM1P33, LOC643387, SCFV, SFTPA1, C20orf181, BACE1-AS, OCLN, MICA, TMX2-CTNND1, LOC102723407, LOC102724971, LINC02210-CRHR1, UPK3B,
LOC105379528, H3P40

Disease: Amyloidosis
UMLS: C0002726
